microRNA set: ubiquitin-protein transferase inhibitor activity
Species: Homo sapiens
Database: miEAA, miRPathDB GO Molecular function mature

microRNAs (1):
- hsa-miR-151a-3p
